# essential thrombocythemia

Organism: Mus musculus
Source: Rat Genome Database disease ontology annotations
Evidence codes: IAGP association of genotype and phenotype; ISO sequence orthology

A myeloproliferative neoplasm that is characterized by sustained thrombocytosis in the blood, increased numbers of large, mature megakaryocytes in the bone marrow, and episodes of thrombosis and/or hemorrhage and that results in the overproduction of platelets.

Genes annotated directly (16):
- Calr (calreticulin): IAGP from MouseDO; ISO from OMIM; ISO PMID:25860380 | severity, ISO PMID:24496303
- Cd36 (CD36 molecule): ISO PMID:8555064
- Cd40lg (CD40 ligand): ISO PMID:22196954
- Elane (elastase, neutrophil expressed): ISO PMID:18768782
- Fgf2 (fibroblast growth factor 2): ISO from CTD PMID:15682418
- Ifna2 (interferon alpha 2): ISO from CTD PMID:12924084
- Jak2 (Janus kinase 2): IAGP from MouseDO; ISO from CTD PMID:15781101 | severity, ISO PMID:23130336
- Mpl (Mpl proto-oncogene, thrombopoietin receptor): ISO PMID:11122159; ISO from ClinVar PMID:11133753; ISO PMID:14764528
- Myb (Myb proto-oncogene, transcription factor): IAGP from MouseDO
- Pdgfa (platelet derived growth factor, alpha): ISO from CTD PMID:15682418
- Pdgfb (platelet derived growth factor subunit B): ISO from CTD PMID:15682418
- Sh2b3 (SH2B adaptor protein 3): ISO from OMIM; ISO from ClinVar PMID:25741868
- Tgfb1 (transforming growth factor, beta 1): ISO from CTD PMID:15682418
- Thpo (thrombopoietin): ISO from OMIM; ISO from ClinVar PMID:25741868; ISO PMID:9425899
- Vcam1 (vascular cell adhesion molecule 1): ISO PMID:24434346
- Vwf (Von Willebrand factor): ISO PMID:25876231

Identifier: DOID:2224
Synonyms: autosomal dominant thrombocytoses; autosomal dominant thrombocytosis; essential thrombocythaemia; Essential Thrombocythemias; familial thrombocytosis; Hemorrhagic Thrombocythemia
Parent terms: is a myeloproliferative neoplasm; is a thrombocytosis
